Organism: Mus musculus
Source: miEAA, GO Annotations indirect mature

microRNAs (4):
- mmu-miR-329-3p
- mmu-miR-362-3p
- mmu-miR-574-5p
- mmu-miR-466i-3p

microRNA set: type 4 melanocortin receptor binding (GO:0031782)
